CDX2-20551321-CACO-2-HUMAN
Homo sapiens, Harmonizome dataset ChEA Transcription Factor Binding Site Profiles

Study: PMID:20551321
Set type: transcription factor binding site profile
Association: gene-transcription factor binding site profile associations from low-throughput or high-throughput transcription factor functional studies
Measurement: association by data aggregation

Genes (466):
AASDHPPT, ABCC3, ABHD11, ABR, ACOXL, ACTG1, ACTN4, ACTR3, ACVR1B, ADA2, ADAMTS14, ADGRG1, ADGRG6, ADGRL2, ADORA2B, AGAP1, AGR3, AIDA, ALG10, AMACR, ANK1, ANO4, AP1B1, APOA4, ARHGAP17,
ARHGEF10L, ARHGEF12, ARHGEF18, ARID1A, ARID2, ARID3A, ARL14, ARL4C, ARL4D, ARL5B, ARPC2, ASCC1, ATE1, ATIC, ATL2, ATP11B, ATP8B1, ATP9A, AUH, AXIN2, BAIAP2, BANF2, BCAS1, BCL11B, BCL2L1,
BCL2L11, BCL9L, BFAR, BICRA, BID, BIN1, BLCAP, BOLA2, BRD2, BUB3, C1orf21, CA4, CACNA1G, CALCOCO2, CALM2, CARD10, CARMIL1, CATSPERB, CCDC186, CCN5, CCND1, CCNL1, CD58, CD9, CDH4,
CDK5RAP1, CDK5RAP3, CDX1, CDX2, CEACAM5, CEACAM6, CEBPA, CERS6, CES1, CFC1, CGNL1, CHST3, CIMIP1, CITED2, CLDN4, CLIP1, CMIP, CNNM4, COBL, COL13A1, COL5A2, COPS2, COPS7A, COPS7B, COQ2,
COX20, CPQ, CTSB, CXXC5, CYP2A7, CYRIA, DDIT4, DDX47, DHRS3, DHX35, DLC1, DLG5, DLGAP1, DNM1L, DOCK9, DOP1B, DPP4, DPYSL3, DRC8, DSCAML1, DUSP6, EDN1, EEA1, EFEMP1, EGFR,
ELF3, EMX2, ENC1, EPB41L4B, EPCAM, EPS8, ERC1, ERCC5, ERI3, ETS1, EVPL, EXOC6, EXOSC5, FAM182A, FAR2, FBXO3, FGF3, FGFR3, FGFR4, FGL1, FOXA2, FOXP1, FZD5, GABRB2, GADD45A,
GARNL3, GATA5, GATA6, GGH, GIP, GLRX3, GLRX5, GLS, GMEB2, GPA33, GPR39, GPR84, GPRC5A, GRAMD1A, GRAP, GRIK4, GSTP1, H2AC18, H2BC9, H3C14, HAAO, HACD2, HAND1, HECW2, HES1,
HINT1, HK1, HKDC1, HNF1B, HNF4A, HOXA3, HOXA4, HOXA5, HOXB4, HOXB5, HOXB6, HOXB9, HOXC11, HOXC4, HOXC5, HOXC6, HOXC8, HRES1, HS1BP3, ID1, IDH1, IER5, IFT46, IGSF3, IL6R,
IL6ST, INAVA, INTS9, IRF2BP2, IRF8, IYD, JUN, KAZALD1, KCNIP2, KCNMA1, KLF14, KLF4, KLHL42, KRT19, KRT8, KSR1, LAPTM4A, LBR, LEMD3, LETM1, LGALS3BP, LGALS8, LHFPL7, LIMA1, LIMS3,
LINC00479, LINC01620, LOC153684, LRMDA, LRP5, LRP6, LRRC37A, LY6S-AS1, MACROH2A1, MALL, MAN1C1, MANSC1, MC2R, MED13L, MED9, MEP1A, MFSD2A, MGAM, MGAT4A, MISP, MLF2, MN1, MOGAT2, MRPL23, MRPL3,
MRPL48, MSANTD4, MSI2, MUC13, MUC2, MYC, MYCN, MYEOV, MYL10, MYO1B, MYT1, NAB1, NAT8, NAV2, NCAM2, NDUFAF6, NECTIN1, NECTIN4, NEDD9, NEURL1, NFATC2, NFE2L2, NHP2, NIFK, NMNAT2,
NOL4L, NOS2, NOTCH2, NPY4R, NR2F2, NR3C1, NR6A1, NSMCE1, NSUN3, NTF3, NUAK2, OPCML, OR4N4, P2RY2, PAK1, PARP11, PBLD, PCK1, PDE4DIP, PDE6A, PDE9A, PDZK1, PEX3, PHACTR1, PHACTR2,
PHB1, PHYHIPL, PIGR, PIK3R1, PIM1, PIP4P1, PITX1, PKIG, PKP2, PLA2G4F, PLB1, PLCG1, PLD5, PLEKHB1, PMEPA1, PNKD, PNPT1, POFUT1, POU2AF1, PPARGC1B, PPP1R14C, PRDM16, PRDX6, PRODH, PRPF6,
PTK2B, PTP4A1, PTPN1, PTPN18, PTPRN2, R3HDML, RAB30, RALB, RAPH1, RBBP8, RBBP8NL, RBL1, RBM34, RBM39, REEP3, RFX7, RGS7, RHOU, RHPN2, RIN2, RIN3, RIPOR3, RND1, RNF220, RNF32,
RNF7, ROPN1L, RPLP1, RPS26, RPS29, RTN4R, SALL4, SAR1B, SATB2, SCARB1, SCGB1C1, SDC4, SGK1, SH3PXD2A, SHH, SIPA1L3, SKAP1, SLAMF9, SLC12A2, SLC25A16, SLC25A36, SLC32A1, SLC35E3, SLC39A11, SLC43A2,
SLC51B, SLIT2, SMAD3, SMIM3, SMNDC1, SMYD3, SNAP23, SNX11, SOWAHA, SOWAHC, SOX4, SP2, SPAG9, SPARC, SPDYE1, SPEN, SPINT1, SPMIP3, SPON1, SPRY1, SPRY2, SPTBN1, SRC, SRI, SRP9,
SRSF8, ST14, STAG1, SUCNR1, SULT2B1, SUN1, TAAR9, TAC4, TBC1D16, TBL1XR1, TCERG1, TCF12, TCF20, TEFM, TERT, TFF2, TGM2, TH, THAP1, TJP1, TLX1, TMC7, TMCC1, TMEM37, TMEM41A,
TMEM60, TMPRSS4, TNFAIP3, TOB1, TOMM7, TPTE, TRIM2, TRIO, TTBK1, TTC1, UBAC2, UBIAD1, UBR2, UNC5B, UPK3A, UQCC1, USP12, USP3, UST, UTP3, VAV2, VDAC1, VEGFA, VWF, WWOX,
XXYLT1, YAP1, ZC3H15, ZFP36L2, ZFP64, ZKSCAN1, ZMIZ1, ZMYND8, ZNF226, ZNF25, ZNF512B, ZNF608, ZNF703, ZNG1B, ZSCAN20, ZSWIM2
